Organism: Mus musculus (genes given as human orthologs)
Source: Harmonizome dataset ChEA Transcription Factor Binding Site Profiles
Set type: transcription factor binding site profile
Association: gene-transcription factor binding site profile associations from low-throughput or high-throughput transcription factor functional studies
Measurement: association by data aggregation

Genes (1278):
IGSF6, UBP1, ASXL1, FRYL, HSD11B2, TXLNB, MACF1, TPM3, RASGRF1, NOTCH2, CCDC97, SLC4A1AP, TTC39A, TEKT5, CTNND1, HSP90B1, RNASE10, NUBP2, LIG3, ZFP41, SLC35E2B, LTN1, SAE1, ZDHHC1, ZNF761,
IFIT1, ZFP36L1, CNOT4, SHISAL2B, HDLBP, TAMM41, PUF60, USP15, LIPT1, SEPSECS, NTSR2, GCSH, CHD2, CHSY1, WRAP53, APC, EVC2, SPMIP6, ZNF526, TERF2, FOXP1, PPP1R15A, SLU7, TRMT10B, SLC35F5,
MAP3K11, LENG1, CERS1, CCNG2, UQCC1, BRD3, MRTFB, LIPE, TAF4, MUM1, JRK, NARF, ZBTB25, TMEM41A, PGAP1, CYB5R5, ILF3, POLD3, SMURF2, CDC23, RSF1, LRP6, ELMOD3, EIF4E2, SGF29,
CASTOR1, TMED2, ZNRF2, C8orf76, CDK10, AMPD2, MAPRE1, PDRG1, TTLL4, CISH, ATP2B4, SLC29A1, TRA2B, QDPR, METRNL, UTRN, SLC10A6, BICD2, RPL36, DNAJB9, SQSTM1, ATP6V0E1, MOB2, SRSF11, TTLL12,
PTK2, MAP1S, ICOSLG, COX6A2, INTS9, LSM14B, LPIN2, COP1, HNRNPU, MIB1, ULK1, TTYH3, MDFIC, CCDC90B, NXN, STEAP2, HMGB1, TSPAN1, TTC13, TRIB1, RBL2, COQ8A, PHF20L1, MTFR1L, LRIG1,
TIMP3, CYTH1, PRKAR1A, BRAF, KTI12, ALDH2, ELOVL1, PRMT7, ZFP62, ABTB2, VEGFA, VARS1, PTPN4, RUNX1T1, ZNF148, SLC41A1, SEC23IP, CBLB, TMEM41B, MMP11, WLS, LGMN, DEXI, PDLIM1, POFUT3,
SRSF4, NACA, SDF2L1, RBM12, AMOTL2, FAT1, RNF166, KIF3B, SLC52A1, CDA, LRRC10, ADAM17, DNAAF1, AOPEP, ANKRD27, ACSL1, LAPTM4A, RAB3B, FNTA, LARP6, SLC43A2, TIMM23, RNF181, SH3BP2, DCN,
PPP1R16A, USP47, WDR73, TRAP1, SFTPB, PER2, ATP2C1, TCOF1, BICC1, PSD, ZNF597, TMEM18, SLC35F6, CYB561A3, UCK2, MYOM2, PPIP5K1, CDIPT, IFT81, DGCR2, PDE12, ALPK3, ZNF512B, STK36, RAB29,
LRRC56, SFXN3, TMEM97, HMGN1, FERRY3, ATAD2B, RNF19B, LZTS2, TUBA1C, LMOD1, BAHCC1, PI4KB, SPCS2, ZC3H12A, GLRX, KIF5A, CDCA2, KLF11, RAB30, SLC30A7, TXNDC12, UNC45A, RAB5C, SLC30A9, SREBF1,
SEMA3C, GLB1L, EMSY, APAF1, CFAP184, DPT, MFN1, B4GALT1, RBM25, RASL11A, ADORA3, ZFAT, ZNF226, CHEK2, POLR2B, MGA, COQ7, DDC, DDX6, ZEB2, NANP, EIF2B2, MKI67, ENTPD1, SUN1,
LIPT2, SLC9A5, RAB10, UBL5, GBE1, APBB1, CDC42EP1, NCOA1, RAB40C, DDX19A, NIT1, PLAAT1, SYNJ2, MIEF2, AGO2, LRRC15, AATF, MED29, MB21D2, HLTF, PHLDA3, CEP20, MAP3K14, CFAP36, ENO3,
CPSF2, SPATA3, DPF2, DLK2, PAGR1, KDSR, MPHOSPH6, MICOS10, RALB, DYNC1H1, FHL2, PRIM2, JMJD6, RHBDL3, CHCHD4, OASL, SNAP47, MLKL, ATP5MJ, CCDC12, AMIGO3, GALNS, NIPAL1, CCDC42, SAMHD1,
HTT, ORC5, CYP4F3, TDRD7, HES1, ZCCHC2, LCK, GNG13, PNPLA2, PIGC, TSSC4, PSEN1, FAM89A, GPN1, TMEM177, MED15, LIX1, UQCRH, SF3B1, MAN1C1, AKAP9, DTD1, NIBAN2, FSTL1, ZNF318,
VGLL4, DHX36, DLG5, SLC37A3, RPS6KB2, CXCL12, NECTIN3, SENP2, TAB1, ADAMTS1, ATXN7L2, HDGF, TERB1, YIF1B, GABRR2, CFDP1, RBM43, IP6K1, GPR161, MAPKAPK2, ZSCAN21, ZNF287, KCTD13, NDUFAB1, MNAT1,
FAM53B, DENND1B, ATG9A, ZNF623, PPL, SLC25A10, PMS1, COPA, MBOAT7, PRMT2, SH2B3, RFT1, NEXN, PICK1, RRM2B, LRTOMT, NT5E, TTC22, CASTOR3P, ZNF471, REX1BD, CCNT2, ACAT2, HELLS, EFR3A,
RSBN1, MTX2, RALGAPB, ATP13A4, TBC1D1, ZDHHC6, FRRS1, PHF1, TMPRSS11D, NFAT5, A4GNT, SS18L1, GNL1, DST, MNT, STIM2, ALS2, RINT1, CACNA1S, CEP97, KCTD14, AGFG2, ADAM9, GDPD5, FOSL2,
RPL7L1, SNX17, SHMT1, TSC22D4, CREBL2, ALDH9A1, SFXN5, RNF125, RSPH9, ZNF235, SLC25A16, SMIM14, OLFML2B, HLA-DMA, EVL, SLC45A3, CHMP2B, CHPT1, CLIP4, CNPY2, MOSMO, FRMD4A, BAZ1B, RCN1, DDB1,
TWSG1, JAG1, TEPSIN, PTGIR, COX5A, BAG3, PPP2R5A, LNX2, RPLP0, LONRF1, APEX1, NMD3, PUM2, SBNO2, TRIO, TMEM107, GBF1, ATE1, RAB31, PER1, UBTD2, CCDC71, SLC37A1, TUT1, SLC13A2,
DDX39B, CYP26B1, VPS13A, CRCP, GPSM1, ADM, LIMS1, PGD, RPGRIP1, TMOD4, LNX1, PUM3, BLM, SERAC1, TMEM94, MANF, TPCN1, MCM7, TXNRD1, PPFIBP1, ACSL3, BAG5, USP30, DDR2, PPP2R5C,
POLG, RGL1, UXS1, CHURC1, ZGPAT, PKIA, NDUFC2, SIAH2, SMARCB1, GTF3C6, TOMM20, PDS5A, DNAI4, PSPC1, NPHP3, ELK4, CCDC159, PLEKHG2, SRRT, DDIT3, RPS15A, TMEM243, DCLK3, TMEM129, LOC100652824,
RPAIN, UHRF1, SYDE2, LRRFIP1, CCT5, CSDC2, ADCK1, FRS2, SH2D4B, SLC7A6, PRKD1, RXFP3, RAB1B, UBAP2, BLOC1S2, RANBP17, PPP5C, SDHAF1, MFSD2B, PDPK1, RNF139, KIF1B, DRC10, TPRKB, CUTA,
UQCRC2, DARS1, RAF1, SF3B6, DDIAS, GMFB, LIMS2, EPB41L2, CXCL1, CHD9, H1-7, PRKCD, PRPSAP2, RASGEF1A, CCDC142, POU2F1, EXOSC1, MXD4, SNRPA, GJA8, TMEM218, CAP1, ATP6V0A2, CSRP3, KIAA0232,
ZNF174, USP37, SMC6, CREBBP, DNAAF5, U2SURP, IL6ST, OMA1, COL4A1, MTF2, VPS52, SRD5A3, THAP4, SEC22B, PPP1R12B, RRP15, MATCAP2, BTBD7, GID8, TAF1C, MICAL2, PRUNE2, SDCCAG8, PRAG1, MATCAP1,
WEE1, PFKP, PCMTD2, PAXIP1, CAB39L, MRM3, REST, IL6, QSOX1, MMS19, MRPL11, CFLAR, VKORC1, SLC33A1, FBXL5, CRISPLD2, OAT, ITFG2, ABLIM1, MCM6, HNRNPUL1, EIF1AD, DMAC2L, IFIH1, ORAI3,
RAD54L2, VPS16, TGFBRAP1, AIRIM, C8orf48, ZNF569, COQ10A, STOML1, MTMR6, TRIOBP, RWDD2A, ATP6V0D1, COA5, DNAJC5, APC2, AKAP13, APOBEC2, SNX6, CKAP2, PANK1, CFAP119, HIRIP3, NOL3, PARM1, ICAM5,
ESRRA, TAF5, MAP6, AASDHPPT, MAP3K20, GABPA, ARIH1, MRPS16, SQLE, PCNA, VPS9D1, USP39, NTHL1, SBDS, FFAR3, ELF3, FOXRED1, CSE1L, RIN1, FBXO48, THUMPD3, FDX1, ANXA2, THPO, SELENOI,
PPP1R13L, ST3GAL6, AKAP10, RBBP8, GNG12, GTF3C1, NR0B2, ZBTB41, KARS1, DLC1, KHSRP, PPP1R15B, MED27, ECHDC2, RCAN2, PIRT, EPB41L5, RC3H1, WIPF2, FNDC3B, NKTR, PRORP, TRA2A, INSIG1, LRIF1,
PVR, TMBIM6, TFCP2L1, SPECC1L, IPO11, HADHA, ZC3H11A, LMO7, CEP295, HNRNPM, IGF1, ZMAT5, MAT2A, HAUS8, DTL, EPHA4, IFT56, TVP23B, ART3, MCC, C4orf46, MFAP3L, BIVM, BAHD1, DUOX2,
CUL3, SCFD2, METTL8, ASPN, RAPGEF2, MIDEAS, RAC1, SLBP, BRD4, BZW2, SCHIP1, ARPC3, TMEM176A, ARFGEF2, VPS39, INPP5B, C11orf58, PSMF1, RAP1A, MKLN1, GALT, PEX1, RNF157, JARID2, SLC6A20,
FMNL1, OTOS, C16orf46, PMM2, SETX, OAZ2, KRCC1, THTPA, RADIL, TMEM65, PCNP, LRRC41, UBE2C, FXN, ZNF207, UBAP1, EML3, BAZ2A, STARD5, NOL8, SGSM2, DPY19L1, CSDE1, HECTD4, HCFC2,
PCOLCE, HSPG2, GTF3C2, FGD5, FAM161B, ZNF426, CTC1, TAGLN2, BMP2K, DMAC2, PGM1, BUD31, DDIT4, HIVEP2, FITM2, MRPS28, ANGEL2, ATAD5, TOR3A, IK, VAMP5, DENND5A, TCAIM, NUTF2, GTF2H4,
ALKBH6, CACNA2D3, TMED1, RNPS1, GJA1, VASN, TMEM163, DOT1L, SUGP2, ZSCAN29, CDC5L, C2CD3, ACTN4, UBE3A, ZDHHC24, NDUFB10, MARK3, ZNF142, NUDT2, HAUS2, POR, CDK5RAP1, RAB5B, CDK14, HACL2,
FBXL6, EDAR, VPS37C, CALHM2, PIGG, PHLDA2, CST7, TXNDC15, NAE1, TPH1, ASXL2, NEO1, SRRM2, SCGB1C1, AKR1A1, RUVBL1, PCCB, LRRC17, GTF2E1, BRDT, FSD2, EFCAB14, DSTYK, FAM174A, PLAGL2,
SYNE2, QSER1, TATDN1, ATP5MF, INTS14, TSHR, MARCHF5, FBXL8, EPHX1, PARD3, OMD, HKDC1, PIP5K1C, AHCYL1, NOC3L, SPATA33, TMTC3, TYMS, POLR2J, ACSS2, PACSIN2, OXLD1, TCF20, RPL31, COMMD10,
KDM4A, MYBPHL, PPP6R3, BORCS5, ORAI1, KIAA0513, RBBP5, TNKS2, PAX4, SKI, PHKG1, DHRS13, TMEM183A, METAP1D, CELF2, KLHL18, PLEKHF1, RNF149, AOX1, LUC7L2, ASF1A, RETREG3, ETFB, FOXN2, SLC25A22,
STT3B, CLIC5, SMYD2, HAPSTR1, SELENOK, IGSF3, GPRC5A, CDH13, GLRX5, PLEK2, CCNA2, ELMO2, GPR35, AKT2, SRPK2, PLCL2, TRIM55, PDS5B, SLC46A3, ZNF780A, FKBP14, CCT6B, PCID2, PRRC2B, CCDC25,
DKK3, PTPRE, ABCF3, PPP4R1, HYCC1, METTL2A, NOSIP, UBE2H, DBT, AARS1, KATNIP, ARHGEF7, EFNB3, MYBL1, RPL21, RBM33, RILP, NRP1, NAV1, C12orf57, ABCB8, SUCLA2, CUL9, IDH1, TXNDC17,
KANSL2, PON2, ZDHHC18, MED13L, TBC1D24, SRGAP2, MICAL3, USP49, UBL3, LIMD1, EML4, ZNF395, YIF1A, TMEM33, RANBP3, AKAP8L, GMPR2, PLPP3, PURB, CBLL1, FADD, PLEKHA7, KDM4D, PLEKHG3, TONSL,
ECT2, DYNLT4, CORIN, SGCG, OGDH, FYCO1, ZGRF1, GGCT, PRKAG2, WDCP, SMPD1, RPS21, CREB3L2, PHLDB2, BZW1, PITPNC1, METTL14, NUDT19, EIF2B3, TMED5, ANXA4, PRKCI, SUFU, FAM117A, FLNC,
CYB5R1, FAM228B, PEPD, SRL, DHX35, TFG, CDC73, GIT2, RIIAD1, TXNDC11, TOE1, RNPEP, NLN, TMEM176B, PHIP, KCNK13, TPD52L2, CAD, NRBP1, CCP110, GIN1, SCNM1, NKX2-5, KDM6B, MYNN,
MYO18A, OSTF1, ANKDD1B, CCDC85B, CD151, FYRD1, TGFB3, PXDC1, SLC39A2, SURF1, DDX59, RPL37A, ABHD1, DBI, AARS2, TRAPPC2L, C2CD2, EMP1, CNIH1, DIDO1, SELENOH, CMTM4, COPS7B, CHMP4B, MYH10,
FGF2, DMAP1, SIRT3, IMMT, HAUS5, AGAP1, D2HGDH, TOP3A, MST1, CIPC, SCRN2, LPCAT3, SPRYD7, ECPAS, ZNF665, LONP1, SNTB2, NIBAN1, NANS, KCNE1, E2F1, USP5, SZRD1, ARL4D, GEN1,
PLSCR2, IL21R, RABEP1, TBC1D14, LSM4, MBD3, IPO9, HS2ST1, IKBKE, CHTF18, C2CD2L, OBI1, ARHGEF1, CCDC122, TPR, SDS, NUS1, TERF2IP, TMOD1, PHAF1, SPACA3, KIDINS220, ASAH1, HMCN1, ZNF208,
NFX1, ACTA2, LIAT1, RNF146, IL11RA, FKBP7, DENND2B, INPP5F, CASP9, PIP4P2, CUL4A, ITGB1, RBM15, SERHL, JPH2, MAPKAPK5, UBE2F, SNX24, ZNF43, ZNF706, LRRC8A, SPINDOC, CCDC91, SCN2A, ERP44,
MATN3, CAV1, RBBP6, EXTL3, ACAA1, CEP41, LAP3, IRAG1, UBA3, UBB, UIMC1, UBN1, RAB4B, TG, ITGAV, BPHL, CCDC50, SCRG1, DNAJB4, UBE2M, MARS2, PDK4, PAM, SF3A3, PSMD4,
OGG1, SMC3, MCRIP2, SGO1, PWWP2A, FOXP2, ARMC8, FAM53A, BTG2, ERCC5, LIG4, DUS2, PLK1, NUP93, CLN5, HS3ST3B1, GRN, GRK4, IST1, VCPKMT, CDC42BPA, COL4A4, CCM2, NCOR1, ITGB5,
PDE4B, MPRIP, BCAN, LRRC8C, TEF, SYN2, VAPA, NANOS1, EPHB3, VCL, TGOLN2, ZKSCAN5, ING1, TRIM28, ATXN2, AKAP1, CKAP4, NT5C2, COXFA4, TATDN3, SLC7A5, SS18L2, STYXL1, RNF121, PGS1,
CMTM3, SLC23A2, KLF9, SGSH, GYS1, ANKRD11, PARS2, GNL3, RHOQ, CENPM, CLASP1, NUP205, TIMM22, TBC1D13, RFX1, DNAJA3, SYNJ2BP, TPP1, ACYP1, SEC61A1, FUCA2, FMOD, GAK, SNRPE, SLC35D4,
HCFC1R1, GAS5, PSMD8, TRAM2, FRAS1, CRY2, PREB, R3HCC1, STEAP3, RUVBL2, TASP1, PSCA, TRIM21, GGN, ODAD4, MYL1, CDC25C, DNAJC27, LPIN3, NF2, CAVIN2, ABCB9, DDX17, ARL8A, TMEM131L,
TAL2, IL21, CROT, CD247, TNFSF18, PRMT3, C2orf68, KDM8, C2orf76, TMEM11, ZNF143, RPS26, IL31RA, SEC11C, SERBP1, CNOT3, NUAK2, ZFYVE21, KIF24, SPSB2, ZNRF3, UBE2V1, JMJD4, SMPD3, ZNF446,
MYC, CMPK1, EMC2, SEZ6L2, ARHGAP18, BIRC6, TIPRL, COX7A2L, MORC2, IGSF9B, MOCS1, TWNK, SLC35E4, MLF1, GDF11, ABHD17C, TCIM, TSPAN4, MDM4, PLEKHA6, FRY, CELF3, ADORA2B, VAC14, KHK,
SMARCD3, ABCA3, SEMA7A

Gene list: NKX2-5-21415370-HL-1-MOUSE
Study: PMID:21415370
